PMC4593336 F1
Homo sapiens, Enrichr library PFOCR Pathways 2023

Study: PMC4593336
Set type: genes read from a pathway figure of a published paper
Resource: https://pfocr.wikipathways.org/

Genes (9):
APC, CD44, FOXM1, LRP5, LRP6, MARCKS, NIBAN2, ROR2, WNT3A
